# PKN3 (protein kinase N3)

Organism: Homo sapiens
Source: KEA3, BioGRID 2021 library
Content: binding partners from BioGRID

Interacting proteins (87):
- APBA3 (amyloid beta precursor protein binding family A member 3)
- ARHGAP10 (Rho GTPase activating protein 10)
- ARHGAP26 (Rho GTPase activating protein 26)
- BCAR1 (BCAR1 scaffold protein, Cas family member)
- BMAL1 (basic helix-loop-helix ARNT like 1)
- BRD7 (bromodomain containing 7)
- CAVIN1 (caveolae associated protein 1)
- CCDC122 (coiled-coil domain containing 122)
- CCDC93 (CCC complex scaffolding subunit CCDC93)
- CCHCR1 (coiled-coil alpha-helical rod protein 1)
- CDH5 (cadherin 5)
- CEP170P1 (centrosomal protein 170 pseudogene 1)
- CFAP97 (cilia and flagella associated protein 97)
- CLOCK (clock circadian regulator)
- CPSF3 (cleavage and polyadenylation specific factor 3)
- DEF8 (differentially expressed in FDCP 8 homolog)
- DHX40 (DEAH-box helicase 40)
- DZIP3 (DAZ interacting zinc finger protein 3)
- EFNB2 (ephrin B2)
- EFNB3 (ephrin B3)
- EIPR1 (EARP complex and GARP complex interacting protein 1)
- GIT1 (GIT ArfGAP 1)
- GIT2 (GIT ArfGAP 2)
- GOLGA2 (golgin A2)
- GOLGA5 (golgin A5)
- GRIPAP1 (GRIP1 associated protein 1)
- HAUS6 (HAUS augmin like complex subunit 6)
- HAVCR2 (hepatitis A virus cellular receptor 2)
- HDAC6 (histone deacetylase 6)
- HECW2 (HECT, C2 and WW domain containing E3 ubiquitin protein ligase 2)
- HMG20A (high mobility group 20A)
- HNRNPD (heterogeneous nuclear ribonucleoprotein D)
- HNRNPH2 (heterogeneous nuclear ribonucleoprotein H2)
- HNRNPU (heterogeneous nuclear ribonucleoprotein U)
- IL17RA (interleukin 17 receptor A)
- ITGB3BP (integrin subunit beta 3 binding protein)
- KIF20A (kinesin family member 20A)
- KRT31 (keratin 31)
- MANSC1 (MANSC domain containing 1)
- MAS1 (MAS1 proto-oncogene, G protein-coupled receptor)
- MAX (MYC associated transcriptional regulator X)
- MOB4 (MOB family member 4, phocein)
- MTUS2 (microtubule associated scaffold protein 2)
- NCKAP5L (NCK associated protein 5 like)
- NUDCD3 (NudC domain containing 3)
- NUF2 (NUF2 component of NDC80 kinetochore complex)
- OIP5 (Opa interacting protein 5)
- P4HA2 (prolyl 4-hydroxylase subunit alpha 2)
- PCDHGB1 (protocadherin gamma subfamily B, 1)
- PHF21A (PHD finger protein 21A)
- PHLDB3 (pleckstrin homology like domain family B member 3)
- PLEKHA4 (pleckstrin homology domain containing A4)
- PNMA1 (PNMA family member 1)
- PPIA (peptidylprolyl isomerase A)
- PPP2CA (protein phosphatase 2 catalytic subunit alpha)
- PPP2CB (protein phosphatase 2 catalytic subunit beta)
- PSMD9 (proteasome 26S subunit, non-ATPase 9)
- PTGER3 (prostaglandin E receptor 3)
- RABEP1 (rabaptin, RAB GTPase binding effector protein 1)
- RABGAP1L (RAB GTPase activating protein 1 like)
- RABGEF1 (RAB guanine nucleotide exchange factor 1)
- RCOR1 (REST corepressor 1)
- RHOA (ras homolog family member A)
- RPRD1A (regulation of nuclear pre-mRNA domain containing 1A)
- SKA1 (spindle and kinetochore associated complex subunit 1)
- SKAP1 (src kinase associated phosphoprotein 1)
- STRN (striatin)
- STRN3 (striatin 3)
- TFIP11 (tuftelin interacting protein 11)
- TFPT (TCF3 fusion partner)
- TGFBR2 (transforming growth factor beta receptor 2)
- THAP11 (THAP domain containing 11)
- TRIM29 (tripartite motif containing 29)
- TSPYL6 (TSPY like 6)
- TUBA1C (tubulin alpha 1c)
- TUBG1 (tubulin gamma 1)
- TUFT1 (tuftelin 1)
- UBE2A (ubiquitin conjugating enzyme E2 A)
- VPS50 (VPS50 subunit of EARP/GARPII complex)
- VPS51 (VPS51 subunit of GARP complex)
- VPS52 (VPS52 subunit of GARP complex)
- VPS53 (VPS53 subunit of GARP complex)
- VSIG4 (V-set and immunoglobulin domain containing 4)
- YEATS4 (YEATS domain containing 4)
- ZNF785 (zinc finger protein 785)
- ZNRD2 (zinc ribbon domain containing 2)
- ZUP1 (zinc finger containing ubiquitin peptidase 1)
